GO0021510 spinal cord development
Homo sapiens, miEAA, miRWalk GO mature

microRNAs (36):
hsa-miR-151a-5p, hsa-miR-320a-3p, hsa-miR-106b-5p, hsa-miR-10b-5p, hsa-miR-138-5p, hsa-miR-191-5p, hsa-miR-192-5p, hsa-miR-129-2-3p, hsa-miR-148b-3p, hsa-miR-21-5p, hsa-miR-26b-5p, hsa-miR-30c-5p, hsa-miR-204-5p, hsa-miR-129-5p, hsa-miR-221-3p, hsa-miR-30b-5p, hsa-miR-425-5p, hsa-miR-324-5p, hsa-miR-98-5p, hsa-let-7e-5p, hsa-miR-339-5p, hsa-miR-19a-3p, hsa-miR-340-5p, hsa-miR-10a-5p, hsa-miR-17-5p,
hsa-miR-335-5p, hsa-miR-370-3p, hsa-miR-20a-3p, hsa-miR-125b-5p, hsa-miR-128-3p, hsa-miR-193b-3p, hsa-miR-484, hsa-miR-615-3p, hsa-miR-215-5p, hsa-miR-1226-3p, hsa-miR-93-5p
